Swine influenza virus (viruses that normally cause infections in pigs)
Homo sapiens, DisGeNET, all sources

UMLS: C3264382
Class: Disease or Syndrome

Score below 0.1, mostly text-mined (12):
PTPN11 IVNS1ABP IFIT1 IFNB1 IL1B RPSA PLAAT4 TLR4 RIPK1 SDS RIGI ROBO3
